# hsa-miR-2277-3p

Organism: Homo sapiens
Source: DIANA-TarBase v9

Targets supported by HITS-CLIP (110):
PHC3 EEF2 SNX2 RALGAPA2 CHRM1 LARGE1 TBL1XR1 CCDC88A RPRD1A GPR85 PDGFRA TRIM2 MFHAS1 HECW2 ANLN COG6 ADGRA2 NAA25 PRKACA SMU1 RAB21 IP6K1 MYH9 GPRASP2 ARHGEF17
ATE1 LAMP2 GLS ATP6V1F DYNC1I1 ZFYVE19 TAFA2 HDAC2 COPA USP31 SEMA6B IGIP TMEM263 MAPK10 WNK1 PBX2 RALGPS1 MLF2 CHD9 MAP7 NOVA1 SLC35F5 NUP205 KIAA0513 CDK5R1
HRH2 CEP126 EIF2S2 ZNF142 AMOTL2 ENSG00000287856 INPP4A CRTC1 NDUFS1 VPS18 MYO18A KMT2C TECPR1 SHANK2 PCLO ANKMY2 PRMT9 NCS1 KLF11 NOS1 ZFAND6 FLII GNAI3 RBM12 ENSG00000197991
CPSF7 EXOC6 PRDX1 RIN2 NEDD4L PELI1 PHB1 STAMBP PCDH20 RANGAP1 GDAP1L1 ILRUN LARP4 CACNB1 ENSG00000254706 MEST SAMD4A PRRC2C EGLN1 BIRC6 SHPRH PCDH19 FDFT1 TRAF7 CHST2
DNAJC12 FTO APBB2 PCDHGB7 NOS1AP SCAMP1 FAT3 GBF1 KYAT1 METTL22

Targets supported by HITS-CLIP, PAR-CLIP (2):
- SSR4 (signal sequence receptor subunit 4)
- TANC2 (tetratricopeptide repeat, ankyrin repeat and coiled-coil containing 2)

Targets supported by PAR-CLIP (182):
ABL2, ACTA1, ACTG1, AKT1, ANPEP, ANXA11, AP2M1, AP3D1, APLP2, ARHGAP1, ARHGAP29, ARHGDIA, ARRDC2, ASB13, ATXN2L, BAG3, CAPZA1, CBX6, CCDC85C, CCN1, CCNI, CCT2, CD44, CDC20, CDC42BPG,
CDH1, CDK9, CLDN12, CLDND1, CLNS1A, COL4A1, COL6A2, CPOX, CREBBP, CXCL1, CYB5B, DAXX, DDOST, DDX17, DDX18, DHX16, DNPEP, DPF3, DYNC1H1, EIF4G1, ELOVL5, ENSG00000284292, ERC2, ERO1A, FAM171A1,
FANCA, FASN, FCHSD2, FERMT1, FHL1, FLNA, FN1, FYCO1, GSDMD, GSK3A, GYS1, H2BC26, H3C7, HAT1, HIF1A, HUWE1, KDM2A, KHSRP, KIFBP, KLHDC3, KMT2D, KPNB1, LGALS1, MALL, MAT2A,
MCAM, MITF, MKS1, MPZL1, MRPL52, MRPS16, MT-CO2, MTHFD2, MUC5B, NAV3, NCAPD2, NCOA3, NCOA6, NCOR2, NDUFAF4, NFIC, NIBAN2, NMU, NRBP1, NRP1, OAZ2, OPA1, P4HB, PCNX1, PEX19,
PHF12, PICALM, PLAU, PLEC, PLXNA1, POFUT1, POGK, POGZ, POLR2C, PPIL2, PPP1R9B, PPP6R3, PRDX3, PRKDC, PRPF8, PRRC2A, PSMA3, PSMB6, PSME3, PXDN, RAB10, RAB3D, RAD54L2, RAD9A, RAPGEF1,
RCE1, RCN1, REPIN1, RIC1, RNF121, RPL18A, RPS27A, RPS8, S100A14, SAC3D1, SEC61A1, SETD2, SF3B2, SLC16A7, SLC38A1, SLC39A6, SLC6A9, SMG5, SNRNP70, SNRPA, SNX24, SPATA13, ST3GAL1, STK35, STXBP2,
SUZ12, TAF5L, TANC1, TARDBP, TCF7L1, THBS1, TMEM205, TMEM214, TOMM40, TPD52L2, TPM1, TRIM28, TRIR, TRPC4AP, TTC27, TXLNA, TXNDC16, U2AF2, UBA1, UBB, UBE2R2, UBN1, UBR7, UBTF, UNC13D,
UQCRC1, WARS1, WWTR1, ZBED4, ZDHHC8, ZNF385A, ZNRD2
